Organism: Mus musculus
Source: Alliance of Genome Resources disease annotations
Evidence codes: IEA electronic annotation

Associated genes (1):
- Crybb3 (crystallin, beta B3): implicated via orthology, IEA based on CRYBB3 (Hsa)

Disease: cataract 22 multiple types
A cataract that has material basis in heterozygous or homozygous mutation in the beta-B3 crystallin gene (CRYBB3) on chromosome 22q11.
Identifier: DOID:0110268
Synonyms: Cataract, Congenital Nuclear, Autosomal Recessive 2; CATCN2; CRYBB3-RELATED DISORDER; CTRCT22
Parent terms: is a autosomal dominant disease; is a autosomal recessive disease; is a cataract; is a Hereditary Eye Diseases
